Organism: Homo sapiens
Source: Harmonizome dataset InterPro Predicted Protein Domain Annotations
Set type: protein domain
Association: protein-protein domain associations by sequence similarity to domain signatures
Measurement: association by computational motif search

Genes (32):
- BMP8B (bone morphogenetic protein 8b)
- BMP6 (bone morphogenetic protein 6)
- GDF2 (growth differentiation factor 2)
- INHBA (inhibin subunit beta A)
- INHBB (inhibin subunit beta B)
- BMP10 (bone morphogenetic protein 10)
- BMP7 (bone morphogenetic protein 7)
- GDF10 (growth differentiation factor 10)
- INHBE (inhibin subunit beta E)
- GDF9 (growth differentiation factor 9)
- TGFB2 (transforming growth factor beta 2)
- BMP2 (bone morphogenetic protein 2)
- GDF6 (growth differentiation factor 6)
- BMP4 (bone morphogenetic protein 4)
- TGFB3 (transforming growth factor beta 3)
- NODAL (nodal growth differentiation factor)
- GDF7 (growth differentiation factor 7)
- BMP15 (bone morphogenetic protein 15)
- LEFTY2 (left-right determination factor 2)
- AMH (anti-Mullerian hormone)
- GDF11 (growth differentiation factor 11)
- BMP8A (bone morphogenetic protein 8a)
- BMP5 (bone morphogenetic protein 5)
- INHA (inhibin subunit alpha)
- GDF3 (growth differentiation factor 3)
- GDF5 (growth differentiation factor 5)
- INHBC (inhibin subunit beta C)
- GDF1 (growth differentiation factor 1)
- MSTN (myostatin)
- BMP3 (bone morphogenetic protein 3)
- TGFB1 (transforming growth factor beta 1)
- LEFTY1 (left-right determination factor 1)

Set: Transforming growth factor beta, conserved site
Link: https://www.ebi.ac.uk/interpro/entry/IPR017948
